# PKM (pyruvate kinase M1/2)

Organism: Homo sapiens
Source: ChIP-Atlas target genes
Method: ChIP-seq peaks within 1 kb of the transcription start site, averaged over public experiments; at most 1,000 genes are listed

Genes ranked by mean peak score (11):
MTRNR2L2 MTRNR2L8 RGPD2 RGPD1 POU5F1 TP53 VEGFA SDC2 GLI1 DENR CDH1
